taurine binding
Homo sapiens, Gene Ontology annotations

Binding to taurine.

Identifier: GO:0030977
Parent terms: is a alkanesulfonate binding
Aspect: molecular function
Evidence codes: IDA direct assay

Genes annotated directly (1):
- GLRA1 (glycine receptor alpha 1): enables, IDA PMID:15748848
